GO term: positive regulation of DNA-templated DNA replication initiation
Species: Mus musculus
Database: Gene Ontology annotations
Description: Any process that activates or increases the frequency, rate or extent of initiation of DNA-dependent DNA replication.
Identifier: GO:0032298
Synonyms: positive regulation of DNA-dependent DNA replication initiation; up regulation of DNA replication initiation; up-regulation of DNA replication initiation; upregulation of DNA replication initiation
Parent terms: is a regulation of DNA-templated DNA replication initiation; is a positive regulation of DNA-templated DNA replication
Regulates: positively regulates DNA replication initiation
Aspect: biological process
Evidence codes: IDA direct assay; IGI genetic interaction

Genes annotated directly (2):
- Ciz1 (CDKN1A interacting zinc finger protein 1): acts upstream of or within, IDA PMID:15585571; IGI with Cdk2 PMID:20215406
- Cdk2 (cyclin dependent kinase 2): acts upstream of or within, IGI with Ciz1 PMID:20215406
